Disease: mitochondrial complex IV deficiency nuclear type 12
Species: Rattus norvegicus
Database: Alliance of Genome Resources disease annotations
Description: A COX deficiency, benign infantile mitochondrial myopathy that has material basis in homozygous mutation in the PET100 gene on chromosome 19p13.2.
Identifier: DOID:0070498
Synonyms: MC4DN12; PET100-RELATED CONDITION
Parent terms: is a autosomal recessive disease; is a COX deficiency, benign infantile mitochondrial myopathy
Evidence codes: IEA electronic annotation

Associated genes (1):
- Pet100 (PET100 cytochrome c oxidase chaperone): implicated via orthology, IEA based on PET100 (Hsa)
